NCI-H520
Homo sapiens, Harmonizome dataset COSMIC Cell Line Gene CNV Profiles

Set type: cell line
Association: gene-cell line associations by copy number variation of gene across cell lines
Measurement: copy number variation by microarray

High copy number (78):
- HECTD3 (HECT domain E3 ubiquitin protein ligase 3)
- HPDL (4-hydroxyphenylpyruvate dioxygenase like)
- EIF2B3 (eukaryotic translation initiation factor 2B subunit gamma)
- MUTYH (mutY DNA glycosylase)
- ZSWIM5 (zinc finger SWIM-type containing 5)
- NAP1L5 (nucleosome assembly protein 1 like 5)
- AKR1A1 (aldo-keto reductase family 1 member A1)
- TESK2 (testis associated actin remodelling kinase 2)
- MMACHC (metabolism of cobalamin associated C)
- TOE1 (target of EGR1, exonuclease)
- UROD (uroporphyrinogen decarboxylase)
- PRDX1 (peroxiredoxin 1)
- FAM13A-AS1 (FAM13A antisense RNA 1)
- CCDC163 (CCDC163 homolog)
- PTCH2 (patched 2)
- NPFFR2 (neuropeptide FF receptor 2)
- WDR3 (WD repeat domain 3)
- GDAP2 (ganglioside induced differentiation associated protein 2)
- RRAGC (Ras related GTP binding C)
- NDUFS5 (NADH:ubiquinone oxidoreductase subunit S5)
- SPAG17 (sperm associated antigen 17)
- GJA9 (gap junction protein alpha 9)
- MYCBP (MYC binding protein)
- RHBDL2 (rhomboid like 2)
- GJA9-MYCBP (GJA9-MYCBP readthrough)
- AKIRIN1 (akirin 1)
- HTR3D (5-hydroxytryptamine receptor 3D)
- ABCC5-AS1 (ABCC5 antisense RNA 1)
- ABCC5 (ATP binding cassette subfamily C member 5)
- MACF1 (microtubule actin crosslinking factor 1)
- EIF2B5 (eukaryotic translation initiation factor 2B subunit epsilon)
- CAMK2N2 (calcium/calmodulin dependent protein kinase II inhibitor 2)
- VWA5B2 (von Willebrand factor A domain containing 5B2)
- AP2M1 (adaptor related protein complex 2 subunit mu 1)
- EIF4G1 (eukaryotic translation initiation factor 4 gamma 1)
- DVL3 (dishevelled segment polarity protein 3)
- HTR3C (5-hydroxytryptamine receptor 3C)
- ECE2 (endothelin converting enzyme 2)
- PSMD2 (proteasome 26S subunit ubiquitin receptor, non-ATPase 2)
- HTR3E (5-hydroxytryptamine receptor 3E)
- ABCF3 (ATP binding cassette subfamily F member 3)
- MIR1224 (microRNA 1224)
- ALG3 (ALG3 alpha-1,3- mannosyltransferase)
- ZFP69B (ZFP69 zinc finger protein B)
- SNORA55 (small nucleolar RNA, H/ACA box 55)
- ZFP69 (ZFP69 zinc finger protein)
- PPIEL (peptidylprolyl isomerase E like (pseudogene))
- ZNF684 (zinc finger protein 684)
- EXO5 (exonuclease 5)
- PABPC4 (poly(A) binding protein cytoplasmic 4)
- MIR599 (microRNA 599)
- SMAP2 (small ArfGAP2)
- MIR875 (microRNA 875)
- COL9A2 (collagen type IX alpha 2 chain)
- HEYL (hes related family bHLH transcription factor with YRPW motif like)
- PPT1 (palmitoyl-protein thioesterase 1)
- NT5C1A (5'-nucleotidase, cytosolic IA)
- BMP8A (bone morphogenetic protein 8a)
- ZMPSTE24 (zinc metallopeptidase STE24)
- TMCO2 (transmembrane and coiled-coil domains 2)
- RLF (RLF zinc finger)
- HPCAL4 (hippocalcin like 4)
- CAP1 (cyclase associated actin cytoskeleton regulatory protein 1)
- VPS13B (vacuolar protein sorting 13 homolog B)
- MFSD2A (MFSD2 lysolipid transporter A, lysophospholipid)
- OXCT2 (3-oxoacid CoA-transferase 2)
- PPIE (peptidylprolyl isomerase E)
- BMP8B (bone morphogenetic protein 8b)
- TRIT1 (tRNA isopentenyltransferase 1)
- TMED11P (transmembrane p24 trafficking protein 11, pseudogene)
- HERC3 (HECT and RLD domain containing E3 ubiquitin protein ligase 3)
- SPON2 (spondin 2)
- IDUA (alpha-L-iduronidase)
- FGFRL1 (fibroblast growth factor receptor like 1)
- SLC26A1 (solute carrier family 26 member 1)
- RNF212 (ring finger protein 212)
- FAM13A (family with sequence similarity 13 member A)
- TENT5C (terminal nucleotidyltransferase 5C)

Low copy number (6):
- PRAMEF2 (PRAME family member 2)
- AKAP13 (A-kinase anchoring protein 13)
- MIA2 (MIA SH3 domain ER export factor 2)
- FBXO33 (F-box protein 33)
- OR52N5 (olfactory receptor family 52 subfamily N member 5)
- OR52N1 (olfactory receptor family 52 subfamily N member 1)
